Set: PMC10538549__F1
Species: Homo sapiens
Database: Harmonizome dataset PFOCR Pathway Figure Associations 2024
Description: cGAS-STING signaling pathway in intestinal homeostasis and diseases (Pathway Figure Optical Character Recognition, )
Study: PMC10538549
Link: https://pfocr.wikipathways.org/figures/PMC10538549__F1.html
Set type: pathway
Association: protein-pathway associations extracted from figures in published literature
Measurement: association by literature curation

Genes (13):
STAT6 CGAS TBK1 IRF9 IRF3 STAT3 STAT2 IFI16 TYK2 SLC19A1 IL1B SLC46A2 ENPP1
